Organism: Homo sapiens
Source: KEA3, HIPPIE library
Content: binding partners from HIPPIE

Interacting proteins (96):
- AAK1 (AP2 associated kinase 1)
- ACTRT1 (actin related protein T1)
- AFAP1 (actin filament associated protein 1)
- ALK (ALK receptor tyrosine kinase)
- AP1M1 (adaptor related protein complex 1 subunit mu 1)
- AP1M2 (adaptor related protein complex 1 subunit mu 2)
- AP2A1 (adaptor related protein complex 2 subunit alpha 1)
- AP2A2 (adaptor related protein complex 2 subunit alpha 2)
- AP2B1 (adaptor related protein complex 2 subunit beta 1)
- AP2M1 (adaptor related protein complex 2 subunit mu 1)
- APP (amyloid beta precursor protein)
- AR (androgen receptor)
- ATP13A2 (ATPase cation transporting 13A2)
- AXIN1 (axin 1)
- BAG5 (BAG cochaperone 5)
- BCAR1 (BCAR1 scaffold protein, Cas family member)
- BMP2K (BMP2 inducible kinase)
- CALML3 (calmodulin like 3)
- CAPZB (capping actin protein of muscle Z-line subunit beta)
- CBLC (Cbl proto-oncogene C)
- CCNG1 (cyclin G1)
- CDK5 (cyclin dependent kinase 5)
- CEP162 (centrosomal protein 162)
- CLASRP (CLK4 associating serine/arginine rich protein)
- CLINT1 (clathrin interactor 1)
- CLTA (clathrin light chain A)
- CLTB (clathrin light chain B)
- CLTC (clathrin heavy chain)
- CLTCL1 (clathrin heavy chain like 1)
- CPM (carboxypeptidase M)
- CPSF7 (cleavage and polyadenylation specific factor 7)
- CREBBP (CREB binding lysine acetyltransferase)
- DAB2 (DAB adaptor protein 2)
- DBN1 (drebrin 1)
- DENND1A (DENN domain containing 1A)
- DMWD (DM1 locus, WD repeat containing)
- EDRF1 (erythroid differentiation regulatory factor 1)
- EPS15 (epidermal growth factor receptor pathway substrate 15)
- ESR1 (estrogen receptor 1)
- ESR2 (estrogen receptor 2)
- FAM174A (family with sequence similarity 174 member A)
- FEM1B (fem-1 homolog B)
- GOLGB1 (golgin B1)
- GPX7 (glutathione peroxidase 7)
- GTSE1 (G2 and S-phase expressed 1)
- HIP1 (huntingtin interacting protein 1)
- HIP1R (huntingtin interacting protein 1 related)
- HSCB (HscB mitochondrial iron-sulfur cluster cochaperone)
- HSPA8 (heat shock protein family A (Hsp70) member 8)
- HSPBP1 (HSPA (Hsp70) binding protein 1)
- IARS2 (isoleucyl-tRNA synthetase 2, mitochondrial)
- ICOS (inducible T cell costimulator)
- INF2 (inverted formin 2)
- KIDINS220 (kinase D interacting substrate 220)
- KIF3A (kinesin family member 3A)
- LGR4 (leucine rich repeat containing G protein-coupled receptor 4)
- LIMA1 (LIM domain and actin binding 1)
- LRRK1 (leucine rich repeat kinase 1)
- LRRK2 (leucine rich repeat kinase 2)
- MFHAS1 (multifunctional ROCO family signaling regulator 1)
- MYO1C (myosin IC)
- MYO6 (myosin VI)
- NTRK1 (neurotrophic receptor tyrosine kinase 1)
- NUMB (NUMB endocytic adaptor protein)
- OCRL (OCRL inositol polyphosphate-5-phosphatase)
- PALS1 (protein associated with LIN7 1, MAGUK p55 family member)
- PARP10 (poly(ADP-ribose) polymerase family member 10)
- PHGDH (phosphoglycerate dehydrogenase)
- PHKG2 (phosphorylase kinase catalytic subunit gamma 2)
- PICALM (phosphatidylinositol binding clathrin assembly protein)
- PIK3C2A (phosphatidylinositol-4-phosphate 3-kinase catalytic subunit type 2 alpha)
- PLEKHA7 (pleckstrin homology domain containing A7)
- PLXNA3 (plexin A3)
- PPM1B (protein phosphatase, Mg2+/Mn2+ dependent 1B)
- PSMA5 (proteasome 20S subunit alpha 5)
- PUS7L (pseudouridine synthase 7 like)
- RAB29 (RAB29, member RAS oncogene family)
- RABGEF1 (RAB guanine nucleotide exchange factor 1)
- RBM14 (RNA binding motif protein 14)
- RNF181 (ring finger protein 181)
- SACK1B (scaffolding CK1 anchoring protein B)
- SEC13 (SEC13 homolog, nuclear pore and COPII component)
- SEC16A (SEC16 homolog A, endoplasmic reticulum export factor)
- SEC24C (SEC24 homolog C, COPII component)
- SP1 (Sp1 transcription factor)
- STAMBP (STAM binding protein)
- STAMBPL1 (STAM binding protein like 1)
- STON2 (stonin 2)
- SYNPO (synaptopodin)
- TGOLN2 (trans-golgi network protein 2)
- TNK1 (tyrosine kinase non receptor 1)
- TNK2 (tyrosine kinase non receptor 2)
- TRIM25 (tripartite motif containing 25)
- USO1 (USO1 vesicle transport factor)
- WNK1 (WNK lysine deficient protein kinase 1)
- XPR1 (xenotropic and polytropic retrovirus receptor 1)

Kinase: GAK (cyclin G associated kinase)
